Organism: Homo sapiens
Source: Enrichr library Rare Diseases AutoRIF ARCHS4 Predictions
Set type: genes associated with a disease
Resource: https://amp.pharm.mssm.edu/geneshot/

Genes (200):
LILRB3, STX11, EMILIN2, TAP1, CYTH1, C1QC, PTPN6, RPS6KA1, LCP2, TRAF1, PLCB2, SPI1, CSF1R, AOAH, HCK, CTSS, TGFB1, NCF1B, GPR132, CAPG, ELL, CD40, SH3BP1, MAN2B1, RIN3,
MYO9B, ARRB2, GNAI2, NFKBIE, ADGRE2, C5AR1, PILRA, LACTB, PPP1R18, AMPD3, TYROBP, CSF2RB, WAS, HLA-A, SLC7A7, METRNL, CXCL16, LILRB2, UNC93B1, NINJ1, CCR1, GMIP, FTL, PARP10, IFI30,
HLA-E, GRAMD1A, IL1RN, TNIP1, CYBB, ACP5, PLEKHO2, TLR8, LILRB1, CD68, ARHGAP27, GPSM3, STAB1, SRC, CEBPB, TNFRSF1B, MGAT1, TNFAIP2, CTSB, MPEG1, ICAM1, RAB7B, C1QA, NCKAP1L, NOD2,
ADORA2A, ACSL1, AP5B1, CHST11, RAPGEF1, RNF19B, NPL, STAT6, FCGR2B, PLEKHO1, EFHD2, PTAFR, CMKLR1, TRIM25, ELF4, CD53, ITGAM, SIGLEC1, STXBP2, SQOR, PRKCD, LILRB5, LSP1, NCF2, MOB3C,
EHBP1L1, TCIRG1, VASP, DHX58, CCR5, VSIG4, LGALS9, CD274, IRF5, NFAM1, IFNGR2, NCF4, LRRC25, TOM1, PIK3R5, PSAP, LYN, GRN, ARAP1, LITAF, NCF1, SIRPA, TYMP, FLVCR2, CYTH4,
IL17RA, CTSH, PIK3AP1, SLAMF7, EHD1, CYBA, NFKB1, PARP12, MYO1G, SIGLEC9, PPM1M, APOBR, CCRL2, CTSZ, PIM3, CREG1, TICAM1, HELZ2, BCL3, MSC, CD4, TBXAS1, CD14, PFKFB3, IL10RA,
LILRA6, HK3, GBP2, FGR, NADK, ARHGAP30, TMEM127, SBNO2, LCP1, KCNQ1, THEMIS2, FMNL1, LILRB4, SPHK1, FCER1G, TNFRSF14, MMP19, TLR2, LAPTM5, SLC43A2, CD163, VAV1, ADAM8, ITGAX, ADA2,
STK40, MX2, OSCAR, MYO1F, SLC15A3, RHOG, GPR84, HLA-B, FERMT3, AQP9, SLC2A6, MAPKAPK2, PLAUR, MMP9, NFKB2, NCF1C, FCGRT, RELB, C3AR1, SECTM1, OGFR, HCLS1, IL6R, ZC3H12A, GM2A

Gene list: Mycobacterium Avium Complex
